Regulator: Arid1b (AT-rich interaction domain 1B)
Species: Mus musculus
Database: RegNetwork

Targets (13):
Stat3, E2f5, E2f1, Smarcc1, Kat5, E2f4, Kdm4c, Hdac3, Kdm4a, Smarca2, Smarcd1, Smarca4, Kdm4b
